Relations of Homo sapiens TBX20 in curated interaction databases, through Pathway Commons

TBX20 interacts with AGO4 (BioGRID) [PMID 33961781]; BLVRA (IntAct/BioGRID) [PMID 26186194, 28514442, 33961781]; CCL3L1 (IntAct) [PMID 33179750]; CCL3L3 (IntAct) [PMID 33179750]; CTPS2 (BioGRID) [PMID 33961781]; DNASE1L2 (IntAct/BioGRID) [PMID 28514442, 33961781]; IFNG (IntAct) [PMID 33179750]; IL17A (IntAct) [PMID 33179750]; INKA2 (BioGRID) [PMID 33961781]; KCTD10 (BioGRID) [PMID 33961781]; LENG1 (BioGRID) [PMID 33961781]; PDZRN3 (BioGRID) [PMID 35348274]; PF4V1 (IntAct) [PMID 33179750]; PHF13 (IntAct/BioGRID) [PMID 26186194, 28514442, 33961781]; SLC19A2 (BioGRID) [PMID 33961781]; SLC25A21 (IntAct/BioGRID) [PMID 26186194, 28514442, 33961781]; TBX18 (BioGRID) [PMID 33961781]; TLE1 (IntAct/BioGRID) [PMID 26186194, 28514442, 33961781]; TLE3 (IntAct/BioGRID) [PMID 26186194, 28514442, 33961781]; TLE4 (IntAct/BioGRID) [PMID 26186194, 28514442, 33961781]; XCL1 (IntAct) [PMID 33179750]; XRCC5 (BioGRID) [PMID 35348274]; XRCC6 (BioGRID) [PMID 35348274]; ZSCAN1 (IntAct/BioGRID) [PMID 20211142].
TBX20 is in a complex with HDAC2 (CORUM) [PMID 24024827]; TBX18 (CORUM) [PMID 24024827]; TLE1 (CORUM) [PMID 24024827]; TLE3 (CORUM) [PMID 24024827].